Gene set: GOBP_UDP_N_ACETYLGLUCOSAMINE_TRANSMEMBRANE_TRANSPORT
Species: Homo sapiens
Database: MSigDB 2026.2.Hs, GO biological process
Description: UDP-N-acetylglucosamine transmembrane transport
Exact source: GO:1990569

Members (6):
- SLC35A3 (solute carrier family 35 member A3)
- SLC35B4 (solute carrier family 35 member B4)
- SLC35D1 (solute carrier family 35 member D1)
- SLC35D2 (solute carrier family 35 member D2)
- SLC35D4 (solute carrier family 35 member D4)
- SLC35G3 (solute carrier family 35 member G3)
